Organism: Homo sapiens
Source: Enrichr library Virus-Host PPI P-HIPSTer 2020
Set type: human proteins that interact, or are predicted to interact, with a virus or viral protein
Resource: http://phipster.org/

Genes (30):
HSPA4, BCAR1, BAG3, MSN, RRM2B, SPTAN1, FTHL17, UBC, CUL3, YWHAE, ESR1, RRM2, STAT1, RBL1, CAND1, EZR, RAD23B, UBD, YWHAQ, TRIM28, CTNNB1, STAT3, YWHAZ, SRC, APP,
RBL2, GRB2, EP300, SKP1, RB1

Gene list: Human gammaherpesvirus 4 ribonucleoside-diphosphate reductase small chain (gene: BaRF1)
